Organism: Homo sapiens
Source: CellMarker 2.0
Tissue: Lung
Condition: Lung adenocarcinoma

Marker genes (2):
- TP63 (tumor protein p63): experiment (PMID 34764257)
- KRT5 (keratin 5): experiment (PMID 34764257)

Cell type: Basal cell, Lung, Lung adenocarcinoma
Cell Ontology: CL:0000646
Papers: Deciphering cell lineage specification of human lung adenocarcinoma with single-cell RNA sequencing. Nature communications 2021 (PMID 34764257)
